Organism: Homo sapiens
Source: Gene Ontology annotations
Aspect: molecular function
Evidence codes: TAS traceable author statement

Genes annotated directly (1):
- SLC16A7 (solute carrier family 16 member 7): enables, TAS PMID:9786900

GO term: pyruvate secondary active transmembrane transporter activity
Enables the transfer of pyruvate from one side of a membrane to the other, up its concentration gradient. The transporter binds the solute and undergoes a series of conformational changes. Transport works equally well in either direction and is driven by a chemiosmotic source of energy. Secondary active transporters include symporters and antiporters.
Identifier: GO:0005477
Parent terms: is a secondary active monocarboxylate transmembrane transporter activity; is a pyruvate transmembrane transporter activity
